Organism: Candida albicans SC5314
Source: Gene Ontology annotations
Aspect: molecular function
Evidence codes: IBA biological aspect of ancestor; IEA electronic annotation

Genes annotated directly (2):
- GPD1: enables, IBA
- GPD2 (Gpd2p): enables, IEA; IBA

GO term: glycerol-3-phosphate dehydrogenase [NAD(P)+] activity
Catalysis of the reaction: sn-glycerol 3-phosphate + NAD(P)+ = glycerone phosphate + NAD(P)H + H+.
Identifier: GO:0047952
Synonyms: glycerol phosphate dehydrogenase (nicotinamide adenine dinucleotide (phosphate)) activity; glycerol-3-phosphate dehydrogenase (NAD(P)+) activity
Parent terms: is a oxidoreductase activity, acting on the CH-OH group of donors, NAD or NADP as acceptor
